Set: RASL10B
Species: Homo sapiens
Database: Enrichr library BioPlex 2017
Set type: proteins that physically interact with the named protein or belong to its complex
Resource: http://bioplex.hms.harvard.edu/

Genes (15):
- MMADHC (metabolism of cobalamin associated D)
- AHCYL1 (adenosylhomocysteinase like 1)
- TARBP1 (tRNA guanosine 2 -O-methyltransferase TARBP1)
- LONP1 (lon peptidase 1, mitochondrial)
- HSPD1 (heat shock protein family D (Hsp60) member 1)
- PSMG3 (proteasome assembly chaperone 3)
- NDUFAF7 (NADH:ubiquinone oxidoreductase complex assembly factor 7)
- PSME3 (proteasome activator subunit 3)
- PASK (PAS domain containing serine/threonine kinase)
- AHCYL2 (adenosylhomocysteinase like 2)
- PSME3IP1 (proteasome activator subunit 3 interacting protein 1)
- UBB (ubiquitin B)
- NDUFS6 (NADH:ubiquinone oxidoreductase subunit S6)
- MAPK9 (mitogen-activated protein kinase 9)
- ZNF507 (zinc finger protein 507)
